Disease: craniofacial dysplasia - osteopenia syndrome
Species: Homo sapiens
Database: GenCC gene-disease validity submissions
Identifier: MONDO:0012634

Genes (1):
- IRX5 (iroquois homeobox 5): strong (autosomal recessive, Labcorp Genetics (formerly Invitae)) PMID:102846 PMID:16239150; supportive (autosomal recessive, Orphanet) PMID:22581230; strong (autosomal recessive, G2P); strong (autosomal recessive, PanelApp Australia) PMID:17230486 PMID:22581230; 1 more
